# hsa-miR-802

Organism: Homo sapiens
Source: Harmonizome dataset MiRTarBase microRNA Targets
Set type: microRNA
Association: target gene-microRNA associations from low-throughput or high-throughput microRNA targeting studies
Measurement: association by data aggregation

microRNA 802. microRNAs (miRNAs) are short (20-24 nt) non-coding RNAs that are involved in post-transcriptional regulation of gene expression in multicellular organisms by affecting both the stability and translation of mRNAs. miRNAs are transcribed by RNA polymerase II as part of capped and polyadenylated primary transcripts (pri-miRNAs) that can be either protein-coding or non-coding. The primary transcript is cleaved by the Drosha ribonuclease III enzyme to produce an approximately 70-nt stem-loop precursor miRNA (pre-miRNA), which is further cleaved by the cytoplasmic Dicer ribonuclease to generate the mature miRNA and antisense miRNA star (miRNA*) products. The mature miRNA is incorporated into a RNA-induced silencing complex (RISC), which recognizes target mRNAs through imperfect base pairing with the miRNA and most commonly results in translational inhibition or destabilization of the target mRNA. The RefSeq represents the predicted microRNA stem-loop. [provided by RefSeq, Sep 2009] (NCBI Entrez Gene Database, 768219)

Genes (1):
- MECP2 (methyl-CpG binding protein 2)

Link: http://mirtarbase.mbc.nctu.edu.tw/php/detail.php?mirtid=MIRT000441
